Compound: Indirubin
Species: Homo sapiens
Database: Probes & Drugs

Targets (41):
- CDK1 (cyclin dependent kinase 1): biochemical pActivity 5.0
- CDK3 (cyclin dependent kinase 3): cellular pActivity 5.66
- CDK6 (cyclin dependent kinase 6): cellular pActivity 5.66
- GSK3A (glycogen synthase kinase 3 alpha): biochemical pActivity 6.0
- PHKA2 (phosphorylase kinase regulatory subunit alpha 2): biochemical pActivity 4.75
- CCNB2 (cyclin B2): cellular pActivity 5.1
- CDK11B (cyclin dependent kinase 11B): cellular pActivity 5.66
- CCNA2 (cyclin A2): biochemical pActivity 5.66; cellular pActivity 5.66
- CDK9 (cyclin dependent kinase 9): cellular pActivity 5.66
- MAPK1 (mitogen-activated protein kinase 1): biochemical pActivity 4.5
- CCNB1 (cyclin B1): cellular pActivity 4.85
- GSK3B (glycogen synthase kinase 3 beta): biochemical pActivity 6.0
- CDK16 (cyclin dependent kinase 16): cellular pActivity 5.66
- CDK17 (cyclin dependent kinase 17): cellular pActivity 5.66
- CDK7 (cyclin dependent kinase 7): cellular pActivity 5.66
- CDK5R1 (cyclin dependent kinase 5 regulatory subunit 1): biochemical pActivity 5.13
- CCND1 (cyclin D1): biochemical pActivity 4.92
- CDK15 (cyclin dependent kinase 15): cellular pActivity 5.66
- CDK10 (cyclin dependent kinase 10): cellular pActivity 5.66
- KMT2A (lysine methyltransferase 2A): biochemical pActivity 5.95
- CCNE1 (cyclin E1): biochemical pActivity 5.66; cellular pActivity 5.12
- CDK8 (cyclin dependent kinase 8): cellular pActivity 5.66
- CDK18 (cyclin dependent kinase 18): cellular pActivity 5.66
- CDK19 (cyclin dependent kinase 19): cellular pActivity 5.66
- GSK3-BETA: biochemical pActivity 6.0
- CCNB3 (cyclin B3): cellular pActivity 5.1
- CDK14 (cyclin dependent kinase 14): cellular pActivity 5.66
- AHR (aryl hydrocarbon receptor): biochemical pActivity 9.7
- CDK13 (cyclin dependent kinase 13): cellular pActivity 5.66
- CTRB1 (chymotrypsinogen B1): biochemical pActivity 4.0
- CDK4 (cyclin dependent kinase 4): biochemical pActivity 4.92
- CDK20 (cyclin dependent kinase 20): cellular pActivity 5.66
- CDK5 (cyclin dependent kinase 5): biochemical pActivity 5.13
- MDH2 (malate dehydrogenase 2): biochemical pActivity 4.52
- RAB9A (RAB9A, member RAS oncogene family): biochemical pActivity 5.25
- SMN1 (survival of motor neuron 1, telomeric): biochemical pActivity 4.7
- MEN1 (menin 1): biochemical pActivity 5.95
- CDK12 (cyclin dependent kinase 12): cellular pActivity 5.66
- CDK2 (cyclin dependent kinase 2): biochemical pActivity 5.66
- SRC (SRC proto-oncogene, non-receptor tyrosine kinase): biochemical pActivity 4.75
- MAPT (microtubule associated protein tau): biochemical pActivity 6.78
